Organism: Mus musculus (genes given as human orthologs)
Source: Harmonizome dataset MPO Gene-Phenotype Associations
Set type: phenotype
Association: gene-phenotype associations from phenotyping studies of knockout mice
Measurement: association by various assays depending on phenotype

Genes (43):
AEBP2, AP3B1, AP3D1, ATOX1, ATP7B, BCL2, BLOC1S3, BLOC1S4, BLOC1S6, DTNBP1, FIG4, GLI3, HPS1, HPS5, HPS6, KDELR1, KIT, KITLG, LYST, MAGOH, MBTPS1, MC1R, MITF, MYO10, MYO5A,
NF1, OCA2, PAH, PAX3, PAX6, PCBD1, RAB27A, RAB38, SEMA3C, SEMA4A, SLC24A5, SLC45A2, SOX10, TBX19, TYR, TYRP1, VPS33A, VSX2

Gene list: hypopigmentation
A reduction of skin color related to a decrease in melanin production and deposition. (Human Phenotype Ontology, HP_0001010)
Link: http://www.informatics.jax.org/searches/Phat.cgi?id=MP:0005408
